Organism: Candidozyma auris
Source: Gene Ontology annotations
Aspect: molecular function
Evidence codes: IEA electronic annotation

Genes annotated directly (1):
- B9J08_002458: enables, IEA

GO term: histone H4K12 acetyltransferase activity
Catalysis of the reaction: acetyl-CoA + histone H4 L-lysine (position 12) = CoA + histone H4 N6-acetyl-L-lysine (position 12).
Identifier: GO:0043997
Synonyms: histone acetylase activity (H4-K12 specific); histone acetyltransferase activity (H4-K12 specific); histone H4-K12 acetyltransferase activity; histone lysine N-acetyltransferase activity (H4-K12 specific)
Parent terms: is a histone H4 acetyltransferase activity
